ZFPM1 (zinc finger protein, FOG family member 1)
Homo sapiens, ChEA3 tissue library, hematopoietic

Content: genes co-expressed with the factor in samples of this tissue

Co-expressed genes (300):
H4C7, CTSLP8, DHFRP2, CTSLP6, AC009491.1, RP11-134G8.2, MGAT3, CTSLP1, FAM50B, KLF1, HES6, MTND4LP14, KCNH2, A4GALT, CDCA2, MAP2K2, TSPAN17, AL513412.1, RP11-545M17.3, TFR2, MTND4LP24, PIK3R2, CDC25C, RP11-727A23.1, LYL1,
TUBB2A, RHAG, MINPP1, RP11-63A23.2, STK11, EPOR, JPT2, RAB3IL1, OR2AT1P, AC234582.2, ALAD, RP11-173A8.2, FOXO4, POMZP3, ERFE, RPL35AP, CHST2, UBAC1, EIF2AK1, LDB1, FOXD4L1, FAM117A, RAB6B, GALR3, GYPB,
BLVRB, ANK1, DMTN, NCS1, IL9R, FDXR, SLC6A8, LBH, TPSG1, MED25, HK1, AMMECR1, RP11-97O12.3, EIF4HP1, CYCSP32, RP11-385D13.1, SPTB, HMBS, CMAS, TLCD4, FHDC1, CCNF, SLC22A23, FAT2, ESCO2,
H2AX, TTLL12, MGAT4B, GDF15, MYBL2, SLC4A1, OSBP2, PAX9, CPOX, RPL39P, JSRP1, ESPN, ZNF777, TESC, BBC3, HDGF, LRRC73, RP11-408I18.9, AQP2, ACHE, SEMA7A, WDR81, AURKB, HBD, CLCN4,
UROS, PIM1, GADD45GIP1, ORMDL3, TMEM63B, ALYREF, SH3GLB2, BTBD17, ARHGAP23, RHCE, RP5-937E21.1, RILP, SLC6A9, ECI1, CDC27, MED28P7, NUTM2A, ABCB6, CDC42EP4, S100A6, SOCS1, ZAN, RP11-496D1.2, UBXN6, PPDPF,
HAGH, GJB4, NCAPD2, PAQR9, MYL4, GLRX5, CDT1, HBM, GYPC, SLC1A5, RAP1GAP, UTP14C, SLC2A1, TPRA1, TGFB1, TAL1, RBM42, GMPR, TRIM10, SREBF1, CARM1, UBTF, ARHGEF37, UBE2M, RANGAP1,
FECH, INTS13, WEE2, RP11-641C17.1, GSK3A, FKBP8, PIGQ, CDC34, PMS2P10, SCAF1, RP11-760D2.9, CST5, CTD-2311B13.10, OR4D9, ZNF653, RP11-567B20.2, SEPTIN14P4, AC006070.12, SCP2D1, AHSP, IGHVIII-13-1, RP11-614F17.1, PPP1R10P1, RP11-346K17.3, DEFB119,
PTF1A, RP11-856M7.8, USP17L27, USP17L28, USP17L29, USP17L30, USP17L5, SPTA1, LL0XNC01-138C3.2, RP13-379L11.3, ANKRD9, CTB-179I1.3, DPM2, XK, FXYD6P1, SLC16A14P1, AP2A1, KIF20A, NDUFB4P9, RP11-386B13.1, TBC1D3P7, TMBIM1, HBB, TFRC, RIPOR3,
CMIP, MAZ, RP11-22N12.2, RPS2, MED16, PGP, MRPL57P1, UBE2S, SLC25A39, GATAD2A, HMGB1P30, RPL35AP30, STON1-GTF2A1L, MTND4P14, SAGE2P, RP11-281O15.5, DRC10, ST3GAL2, GPT, ARVCF, NCEH1, HIRA, TRIM15, ZER1, EPB41,
PDAP1, KLHDC8A, BRD4, PKLR, EIF5A, SLC25A37, LRFN4, WDTC1, MKNK2, NELFB, CPSF1P1, PKMYT1, FGFR3P6, DYNC2I2, KLF16, KIF26A, PGRMC2, MIGA2, ELMO3, CTD-2126E3.5, XXBAC-BPG32J3.20, RP11-393K19.1, YPEL4, GYPA, CCDC71L,
MTA2, TNXB, KRT8P44, DHRS13, SF3A2, SPRR2A, NFE2, STK25, RANBP10, MZT2B, NEDD9, CTB-147C22.3, RBM38, CPTP, SLC7A5, RPSAP22, PRKAR2B, TNS1, ARHGAP42P1, RNF208, OMP, DNAJC6, NUTM2D, RNF187, MBL3P,
ZBTB7A, ATAD3A, PCYT2, OR6C7P, SLC39A3, DNAJA4, ITGA2B, PPP2R5B, CBARP, FURIN, MFSD2B, PRKACG, USP20, BNIP3P20, RP11-177C12.4, GNB2, RPL38P1, RP9P, RP5-966M1.4, CD36, GOLGA6C, CBFA2T3, NDUFAF8, ADD2, STS
